# WP1269 Fatty Acid Beta Oxidation

Organism: Mus musculus
Source: miEAA, miRWalk Pathways mature

microRNAs (10):
- mmu-miR-124-3p
- mmu-miR-15a-5p
- mmu-miR-181a-5p
- mmu-miR-206-3p
- mmu-miR-24-3p
- mmu-miR-26a-5p
- mmu-miR-324-3p
- mmu-miR-340-5p
- mmu-miR-467b-5p
- mmu-miR-7b-5p
